# T cell mediated immunity

Organism: Homo sapiens
Source: Harmonizome dataset GO Biological Process Annotations 2023
Set type: biological process
Association: gene-biological process associations from curated gene annotations
Measurement: association by literature curation

Any process involved in the carrying out of an immune response by a T cell. (Gene Ontology, GO_0002456)

Genes (21):
- EMP2 (epithelial membrane protein 2)
- CRTAM (cytotoxic and regulatory T cell molecule)
- CADM1 (cell adhesion molecule 1)
- SCART1 (scavenger receptor family member expressed on T cells 1)
- BTN3A2 (butyrophilin subfamily 3 member A2)
- CR1 (complement C3b/C4b receptor 1 (Knops blood group))
- CD46 (CD46 molecule)
- MICA (MHC class I polypeptide-related sequence A)
- BTN3A3 (butyrophilin subfamily 3 member A3)
- CR2 (complement C3d receptor 2)
- AIRE (autoimmune regulator)
- GNL1 (G protein nucleolar 1)
- CR1L (complement C3b/C4b receptor 1 like)
- CTSH (cathepsin H)
- CD8A (CD8 subunit alpha)
- MYO1G (myosin IG)
- CD70 (CD70 molecule)
- JAG1 (jagged canonical Notch ligand 1)
- PRF1 (perforin 1)
- C4BPA (complement component 4 binding protein alpha)
- HLA-A (major histocompatibility complex, class I, A)

Link: http://amigo.geneontology.org/amigo/term/GO_0002456
